C1R
Homo sapiens, Harmonizome dataset Pathway Commons Protein-Protein Interactions

complement component 1, r subcomponent.  (NCBI Entrez Gene Database, 715)

Link: http://www.ncbi.nlm.nih.gov/gene/715
Set type: interacting protein
Association: protein-protein associations from low-throughput or high-throughput protein-protein interaction data
Measurement: association by data aggregation

Genes (90):
A1BG A2M AHSG ALB AMBP APCS APOA1 APOA2 APOA4 APOC1 APOC2 APOC3 APOE APOM ASPM C1QA C1QB C1QC C1S C2 C3 C4A C4B C4BPA C4BPB
C6 C9 CD5L CFB CFH CLU COL6A6 CP CRP CSNK2A1 DNA2 DUOX1 EP300 EPYC F2 FGA FGB FGG FN1 GC GCC2 HP HPR HRG IGFALS
IGHG1 IGHG2 IGHG3 IGHG4 IGKC IGKV1-5 IGKV4-1 IGLC1 IGLC2 IGLC3 IGLC6 IGLL5 ITIH1 ITIH2 ITIH4 KIAA0753 KIRREL1 KLC1 KNG1 LBP LUM OPTN ORM2 PCK1 PLG
PON1 PON3 PROS1 PTX3 SAA2 SAA4 SERPINA1 SERPIND1 SERPING1 SHBG SPTLC2 TRIM33 TTR UBE2L3 VTN
